gga-miR-1604
Gallus gallus, miRDB v6.0

Method: targets predicted by MirTarget, scored from 50 to 100; a score above 80 is most likely real

Predicted targets, score 80 to 90 (9):
HDAC4 HRH2 HS3ST3A1 LRRTM3 LTBP2 PAIP2B PPM1K RNF26 STX10

Predicted targets, score 90 to 100 (6):
ACSBG2, CCDC17, CNTF, MAPK8IP3, SUMO3, USP44

Transcript models since retired from RefSeq, score 80 or more (11):
XM_015283952, XM_015289087, XM_015289090, XM_015286770, XM_015283899, XM_015288097, XM_015289089, XM_015289091, XM_015289096, XM_015300112, XM_015289088
